# PMC3565968-pone.0055722.s004.xlsx-MF-EPHA1 EPHA1

Organism: Homo sapiens
Source: Enrichr library Rummagene kinases
Set type: gene sets mined from supplementary tables of open-access papers
Resource: https://rummagene.com/

Genes (132):
- ABCA1 (ATP binding cassette subfamily A member 1)
- ACP2 (acid phosphatase 2, lysosomal)
- ADAM10 (ADAM metallopeptidase domain 10)
- ADCY8 (adenylate cyclase 8)
- ADGRF5 (adhesion G protein-coupled receptor F5)
- ADGRG1 (adhesion G protein-coupled receptor G1)
- ADGRL2 (adhesion G protein-coupled receptor L2)
- ALCAM (activated leukocyte cell adhesion molecule)
- ATP1B1 (ATPase Na+/K+ transporting subunit beta 1)
- ATP1B2 (ATPase Na+/K+ transporting subunit beta 2)
- ATP1B3 (ATPase Na+/K+ transporting subunit beta 3)
- ATRN (attractin)
- BMP1 (bone morphogenetic protein 1)
- BST1 (bone marrow stromal cell antigen 1)
- BST2 (bone marrow stromal cell antigen 2)
- CACNA2D1 (calcium voltage-gated channel auxiliary subunit alpha2delta 1)
- CADM1 (cell adhesion molecule 1)
- CALCR (calcitonin receptor)
- CASD1 (CAS1 domain sialic acid O acetyltransferase 1)
- CD276 (CD276 molecule)
- CD38 (CD38 molecule)
- CDCP1 (CUB domain containing protein 1)
- CDH13 (cadherin 13)
- CDH2 (cadherin 2)
- CELSR2 (cadherin EGF LAG seven-pass G-type receptor 2)
- CERCAM (cerebral endothelial cell adhesion molecule)
- CMKLR1 (chemerin chemokine-like receptor 1)
- COLEC12 (collectin subfamily member 12)
- CPD (carboxypeptidase D)
- CRLF1 (cytokine receptor like factor 1)
- CSF1 (colony stimulating factor 1)
- CSF2RA (colony stimulating factor 2 receptor subunit alpha)
- DCHS1 (dachsous cadherin-related 1)
- DPP4 (dipeptidyl peptidase 4)
- DPP6 (dipeptidyl peptidase like 6)
- DPP7 (dipeptidyl peptidase 7)
- EFNB1 (ephrin B1)
- EGFR (epidermal growth factor receptor)
- ENG (endoglin)
- EPHA1 (EPH receptor A1)
- ERAP1 (endoplasmic reticulum aminopeptidase 1)
- FAM234A (family with sequence similarity 234 member A)
- FAT2 (FAT atypical cadherin 2)
- FGFRL1 (fibroblast growth factor receptor like 1)
- FKBP10 (FKBP prolyl isomerase 10)
- FREM2 (FRAS1 related extracellular matrix 2)
- FSIP2 (fibrous sheath interacting protein 2)
- GBA1 (glucosylceramidase beta 1)
- GGT1 (gamma-glutamyltransferase 1)
- GGT2P (gamma-glutamyltransferase 2, pseudogene)
- GGT3P (gamma-glutamyltransferase 3 pseudogene)
- GGTLC1 (gamma-glutamyltransferase light chain 1)
- GGTLC2 (gamma-glutamyltransferase light chain 2)
- GGTLC3 (gamma-glutamyltransferase light chain family member 3)
- GLA (galactosidase alpha)
- GM2A (ganglioside GM2 activator)
- HYAL2 (hyaluronidase 2)
- IGF1R (insulin like growth factor 1 receptor)
- IGSF3 (immunoglobulin superfamily member 3)
- ITGA1 (integrin subunit alpha 1)
- ITGA11 (integrin subunit alpha 11)
- ITGA9 (integrin subunit alpha 9)
- ITPR1 (inositol 1,4,5-trisphosphate receptor type 1)
- L1CAM (L1 cell adhesion molecule)
- LAMA4 (laminin subunit alpha 4)
- LOXL2 (lysyl oxidase like 2)
- LRP4 (LDL receptor related protein 4)
- LTBP1 (latent transforming growth factor beta binding protein 1)
- MEGF8 (multiple EGF like domains 8)
- MRC2 (mannose receptor C-type 2)
- NAGA (alpha-N-acetylgalactosaminidase)
- NAPSA (napsin A aspartic peptidase)
- NCSTN (nicastrin)
- NECTIN1 (nectin cell adhesion molecule 1)
- NPC1 (NPC intracellular cholesterol transporter 1)
- NPTN (neuroplastin)
- NT5E (5'-nucleotidase ecto)
- NTRK2 (neurotrophic receptor tyrosine kinase 2)
- P2RX4 (purinergic receptor P2X 4)
- P2RX7 (purinergic receptor P2X 7)
- PCDH1 (protocadherin 1)
- PGAP1 (post-GPI attachment to proteins inositol deacylase 1)
- PIGT (phosphatidylinositol glycan anchor biosynthesis class T)
- PLAUR (plasminogen activator, urokinase receptor)
- PLPP2 (phospholipid phosphatase 2)
- PLXNB1 (plexin B1)
- PROCR (protein C receptor)
- PROM1 (prominin 1)
- PROM2 (prominin 2)
- PTPRG (protein tyrosine phosphatase receptor type G)
- PTPRJ (protein tyrosine phosphatase receptor type J)
- PXDN (peroxidasin)
- ROBO4 (roundabout guidance receptor 4)
- ROR2 (ROR family WNT receptor 2)
- SCUBE3 (signal peptide, CUB domain and EGF like domain containing 3)
- SEMA3E (semaphorin 3E)
- SEMA4B (semaphorin 4B)
- SEMA4D (semaphorin 4D)
- SIRPA (signal regulatory protein alpha)
- SLC15A1 (solute carrier family 15 member 1)
- SLC19A2 (solute carrier family 19 member 2)
- SLC39A6 (solute carrier family 39 member 6)
- SLC5A9 (solute carrier family 5 member 9)
- SLC7A3 (solute carrier family 7 member 3)
- SMPDL3B (sphingomyelin phosphodiesterase acid like 3B)
- ST14 (ST14 transmembrane serine protease matriptase)
- STIM1 (stromal interaction molecule 1)
- SUMF1 (sulfatase modifying factor 1)
- SYNGAP1 (synaptic Ras GTPase activating protein 1)
- SYPL1 (synaptophysin like 1)
- TACSTD2 (tumor associated calcium signal transducer 2)
- TANC2 (tetratricopeptide repeat, ankyrin repeat and coiled-coil containing 2)
- TCTN1 (tectonic family member 1)
- TDRD6 (tudor domain containing 6)
- TEK (TEK receptor tyrosine kinase)
- THEM5 (thioesterase superfamily member 5)
- THY1 (Thy-1 cell surface antigen)
- TLL1 (tolloid like 1)
- TM2D3 (TM2 domain containing 3)
- TM9SF3 (transmembrane 9 superfamily member 3)
- TMED9 (transmembrane p24 trafficking protein 9)
- TMEM106B (transmembrane protein 106B)
- TNFSF11 (TNF superfamily member 11)
- TRPV1 (transient receptor potential cation channel subfamily V member 1)
- TSGA10 (testis specific 10)
- TSPAN6 (tetraspanin 6)
- TULP1 (TUB like protein 1)
- TYRO3 (TYRO3 protein tyrosine kinase)
- VASN (vasorin)
- VSIG8 (V-set and immunoglobulin domain containing 8)
- XIRP2 (xin actin binding repeat containing 2)
- XPNPEP2 (X-prolyl aminopeptidase 2)

Study: PMC3565968
